Organism: Bos taurus
Source: Gene Ontology annotations
Aspect: biological process
Evidence codes: IBA biological aspect of ancestor; IEA electronic annotation; ISS sequence or structural similarity

Genes annotated directly (4):
- ACP3 (acid phosphatase 3): involved in, ISS
- ADA: involved in, IEA
- BLOC1S6 (biogenesis of lysosomal organelles complex 1 subunit 6): involved in, IEA
- NT5C1A (5'-nucleotidase, cytosolic IA): involved in, IBA

Further genes annotated to more specific terms (3):
- URAD (ureidoimidazoline (2-oxo-4-hydroxy-4-carboxy-5-) decarboxylase)
- ADA2
- MAPDA (N6-Methyl-AMP deaminase)

GO term: adenosine metabolic process
The chemical reactions and pathways involving adenosine, adenine riboside, a ribonucleoside found widely distributed in cells of every type as the free nucleoside and in combination in nucleic acids and various nucleoside coenzymes.
Identifier: GO:0046085
Synonyms: adenosine metabolism
Parent terms: is a purine ribonucleoside metabolic process
Child terms with annotated genes: adenosine catabolic process (4)
